# autosomal recessive cerebellar ataxia-saccadic intrusion syndrome

Organism: Homo sapiens
Source: GenCC gene-disease validity submissions

Genes (2):
- VPS13D (vacuolar protein sorting 13 homolog D): moderate (autosomal recessive, Ambry Genetics); strong (autosomal recessive, Illumina) PMID:29307555 PMID:29518281; strong (autosomal recessive, Labcorp Genetics (formerly Invitae)) PMID:29518281; supportive (autosomal recessive, Orphanet) PMID:29604224; 1 more
- VPS41 (VPS41 subunit of HOPS complex): supportive (autosomal recessive, Orphanet) PMID:33764426

Identifier: MONDO:0011811
